Organism: Homo sapiens
Source: Enrichr library GWAS Catalog 2025
Set type: genes mapped to variants associated with a trait
Resource: https://www.ebi.ac.uk/gwas

Genes (14):
CDKN2A, CDKN2B, EGFR, HEATR3, LMF1, MPG, MYC, POLR3B, RAVER2, RTEL1, SLC16A8, SSBP2, TERT, TP53

Gene set: GLIOBLASTOMA
